Organism: Homo sapiens
Source: Harmonizome dataset Rummagene Transcription Factor Associations 2026
Set type: transcription factor
Association: gene-transcription factor associations from automated text-mining of biomedical literature
Measurement: association by text-mining

Genes (30):
- NT5C3A (5'-nucleotidase, cytosolic IIIA)
- SIRT1 (sirtuin 1)
- PDXK (pyridoxal kinase)
- ZNF524 (zinc finger protein 524)
- IFIT2 (interferon induced protein with tetratricopeptide repeats 2)
- TMEM59 (transmembrane protein 59)
- BET1L (Bet1 golgi vesicular membrane trafficking protein like)
- MARVELD2 (MARVEL domain containing 2)
- TMED7 (transmembrane p24 trafficking protein 7)
- COL16A1 (collagen type XVI alpha 1 chain)
- SPIRE2 (spire type actin nucleation factor 2)
- ALCAM (activated leukocyte cell adhesion molecule)
- SERINC3 (serine incorporator 3)
- MCU (mitochondrial calcium uniporter)
- NRARP (NOTCH regulated ankyrin repeat protein)
- SLC35F5 (solute carrier family 35 member F5)
- MINDY2 (MINDY lysine 48 deubiquitinase 2)
- GRB10 (growth factor receptor bound protein 10)
- TPP1 (tripeptidyl peptidase 1)
- PFKP (phosphofructokinase, platelet)
- SMG7 (SMG7 nonsense mediated mRNA decay factor)
- WDFY1 (WD repeat and FYVE domain containing 1)
- FBXO2 (F-box protein 2)
- PRSS12 (serine protease 12)
- SP100 (SP100 nuclear body protein)
- ELF4 (E74 like ETS transcription factor 4)
- CASP7 (caspase 7)
- STEAP4 (STEAP4 metalloreductase)
- CAP1 (cyclase associated actin cytoskeleton regulatory protein 1)
- KRT8 (keratin 8)

Set: PMC7616986-EMS181817-supplement-Supplemenatry_tables.pdf-44-VDR_VDR
Study: PMC7616986
